microRNA set: positive regulation of steroid hormone biosynthetic process (GO:0090031)
Species: Rattus norvegicus
Database: miEAA, GO Annotations indirect mature

microRNAs (4):
rno-miR-1-3p, rno-miR-206-3p, rno-miR-320-3p, rno-miR-378a-3p
